# TG(24:1(15Z)/14:0/18:3(9Z,12Z,15Z))

Organism: Homo sapiens
Source: Harmonizome dataset HMDB Metabolites of Enzymes
Set type: metabolite
Association: protein-metabolite associations by manual literature curation
Measurement: association by literature curation

Genes (34):
- PNPLA4 (patatin like domain 4, phospholipase and triacylglycerol lipase)
- PNLIPRP1 (pancreatic lipase related protein 1)
- APOC3 (apolipoprotein C3)
- MOGAT3 (monoacylglycerol O-acyltransferase 3)
- LPL (lipoprotein lipase)
- APOB (apolipoprotein B)
- SLC27A1 (solute carrier family 27 member 1)
- PNPLA3 (patatin like domain 3, 1-acylglycerol-3-phosphate O-acyltransferase)
- MOGAT2 (monoacylglycerol O-acyltransferase 2)
- LIPE (lipase E, hormone sensitive type)
- CPT1B (carnitine palmitoyltransferase 1B)
- CETP (cholesteryl ester transfer protein)
- MOGAT1 (monoacylglycerol O-acyltransferase 1)
- PNLIP (pancreatic lipase)
- APOA4 (apolipoprotein A4)
- LIPG (lipase G, endothelial type)
- MTTP (microsomal triglyceride transfer protein)
- APOA5 (apolipoprotein A5)
- LIPA (lipase A, lysosomal acid type)
- LIPC (lipase C, hepatic type)
- CPT1A (carnitine palmitoyltransferase 1A)
- CEL (carboxyl ester lipase)
- DGAT2 (diacylglycerol O-acyltransferase 2)
- MGLL (monoglyceride lipase)
- CPT2 (carnitine palmitoyltransferase 2)
- PNLIPRP2 (pancreatic lipase related protein 2 (gene/pseudogene))
- APOE (apolipoprotein E)
- APOA1 (apolipoprotein A1)
- P4HB (prolyl 4-hydroxylase subunit beta)
- CES1 (carboxylesterase 1)
- CD36 (CD36 molecule (CD36 blood group))
- LIPF (lipase F, gastric type)
- DGAT1 (diacylglycerol O-acyltransferase 1)
- PLB1 (phospholipase B1)

Link: http://www.hmdb.ca/metabolites/HMDB51926
